Set: PMC7395362-13058 2020 1322 MOESM2 ESM.xlsx-IGFR Activation signature-GeneSymbol Updated Annotation 2016 IGF1R
Species: Homo sapiens
Database: Enrichr library Rummagene kinases
Study: PMC7395362
Set type: gene sets mined from supplementary tables of open-access papers
Resource: https://rummagene.com/

Genes (789):
CD55 SPSB3 CRYL1 KLHDC2 FADS3 KCNMA1 WIPF1 TUBB3 IRS1 HECA GLT8D1 ARMCX1 NFIB IFRD1 LMBRD1 ARPC1B ABCF2 NOC2L CCDC86 TEDC2 VRK1 CTPS1 MAP7D1 IP6K2 MAPKAPK5
HAUS7 H2BC5 CA4 PDCD5 KLHL7 LONP1 HSD17B6 GRK2 EGR3 PPME1 IRAK1 GART NUP155 RAMP1 SLC39A4 HMBS RAB9A GUCY1B1 ALDH7A1 APEX1 KREMEN2 HTR2C RSBN1 UBE3B TUBG1
GABPB1 CAV1 CTDSP2 RIN2 DNMT3B GRWD1 F12 CITED2 ATG4A TRIM14 GFUS TOR3A ATG14 LMCD1 BCS1L NSUN5 IFRD2 KPNA1 NELL2 PNRC1 SPRY1 ITGAE HMGCL LRP8 ENDOG
PFKP MYCL ANG TARS1 SLC35D2 FAM110B PCMTD2 GLRX XPC MID1IP1 CHST15 SCUBE2 PAM16 RUFY1 PRCP CACYBP CRELD2 SOS2 GMPR2 RAB40AL EXD2 RNF216 SNX10 DUSP12 DUSP5
VRK3 YPEL1 ITM2B CAMK2G GOLPH3L ATP8A2 TRIB3 COPS3 GEMIN2 ETNK2 CSRP1 PLCL1 RALGPS1 SECISBP2L RCBTB2 ORAI3 HBP1 BBS9 POLD2 KHNYN SYNRG ACKR3 GPR137B SLC29A1 GALC
NXT1 ELOVL6 RHOBTB1 WDR74 LAD1 HOMER2 AKAP9 SH3YL1 METRN INSR SAC3D1 TMX2 MARF1 LRRC59 FHL2 SPHK1 IL1R1 APPBP2 YRDC ANK3 MRPS18A BLVRB TFPI FOXN3 PACSIN3
TMEM135 TUBB EIF2S1 SMARCE1 MCM10 FXYD3 SLC25A32 GCHFR TYRP1 FBXL4 USP5 LDLR CHORDC1 COPB1 RETREG1 PRUNE1 NOC4L UBE2M ADARB1 BAK1 SLC25A11 CYBRD1 IFITM1 GSAP ZFYVE26
DENND1A CCNG1 TCEAL1 DBF4 SHMT2 SPTLC2 ENTPD6 IRF3 TPP1 SLC10A3 CORO1A PPP3R1 LSG1 RB1CC1 SLC24A3 EFHD2 PAQR4 ACOT7 TOX3 MAK16 NME5 DIO1 PPP1R14B SLC52A2 PIGP
SEC61A2 SFN TCF7L1 CYP27B1 RTN2 MLLT11 ETV5 MKRN4P CEP68 TMEM106B GUSB MSMB WIPI2 AGPAT3 NEDD4L ADD3 HMGCS1 NPY1R CAND1 ARPC5L SLC3A2 STIMATE PRNP KCNN2 RALBP1
FDFT1 MYB TRMT1L MAP3K8 DYNC2LI1 PIK3IP1 BPTF ST6GALNAC2 FMO5 C2CD5 NRP1 ADCY1 PARP2 PLSCR4 TMEM222 FABP5P3 RNASEH1 TRAPPC6A CEBPG SP100 MT2A ZYX AARS1 HCFC2 CTSF
PTPN2 PYCR1 CCND3 ADRM1 HPCAL1 SMPDL3A NIBAN1 GTF2IRD2B SELENBP1 MAOA TK1 SLC24A1 PHF3 FOXO1 RESF1 FRY NNT SP110 EED NDRG1 MORC4 RFX5 HMOX2 FAM149B1 EIF2AK1
BAMBI YBX2 ATP7A SLC27A6 MAGED2 KRCC1 TUBA1B RAI2 ERBB3 EXOSC8 STXBP3 PIGA CDKN1A UBE2S THNSL1 AQP3 PDK2 CEBPB UPK1A IGF2BP2 DCPS FYCO1 RPS6KB2 TSPAN15 GNS
PGAP6 GOLGB1 RRP7BP REPS2 SORL1 CAST MYBL2 GALE NREP HEATR3 MRPL4 LOXL1 IARS1 MANBA PSD4 ATG101 TSPAN12 BEGAIN ZNF318 NAA10 DHCR7 SLC7A1 S100A8 TTC23 ZDHHC7
WDR48 SPAG1 SLC39A14 FANCF CNOT8 CDK2 GRB14 TGFBI TMEM254 MAGOHB RCBTB1 GPRC5A PEX1 TNFRSF11B BDH2 AP2S1 LETMD1 DCAF11 ATP2B4 WIPI1 SLC25A1 NAGPA H2AC8 BMP7 HNMT
REXO2 ALDOA PBX1 RAPGEF4 EMC9 DNAAF1 WARS1 PALMD CAPN9 KLC1 ACAA2 DDX43 HPRT1 LMO2 VAV3 EIF2B3 PMP22 PLOD3 KLHL24 GRB10 PEX11A H2AZ1 YARS1 SLC7A11 PA2G4
DUSP6 LHFPL2 CHUK MXI1 TTC13 ARRB1 G6PD SOX3 RBL1 CHST12 C1GALT1C1 PMM2 ANKRA2 PPP1R3D DIAPH2 H1-2 ARID5B MAPK9 ZHX2 SCD NPY5R SIRT1 ZKSCAN3 CXCR4 N4BP2L1
DHX40 XPOT PPOX FUCA1 MGP JADE3 CCNA1 CLN8 PARP4 GNA14 CLMN SLC1A5 STON1-GTF2A1L MYO19 PDLIM7 MINDY1 ALDH3A2 PCNX4 IL1RAP PKP4 UCHL3 FAH KCNJ8 CLTB KDM7A
CCNG2 ZNF473 EAPP RPS6KA3 MVD MIA3 SRRD FBN2 FRAT2 STIP1 ACADSB SLC31A1 SYNGR1 EIF3J SERPINB1 ATAD2B MTRR ACTN4 FLNA CDK19 RLN2 ZNF32 ANTKMT NXPH4 KCTD5
RALY POLR3K NUDT2 SERPINA3 LIMA1 PARVA RETREG2 ABCF2-H2BK1 TOMM40 PPIF PSMC3IP HEATR6 POLA2 ERBB4 FBXO3 TIMM8B DEF8 TCOF1 HGH1 TDRD7 LAMB1 FAM111A PNP SERINC1 BRWD1
DRAM1 POLE2 RRAGB COL9A3 CKB AUNIP BBS10 TUBB6 ALDH6A1 CTNNAL1 MED23 PAK1IP1 H2AC4 AREG COQ8A NR2F2 TSR1 ISG15 ELOVL2 FZD2 NSUN5P2 KIZ OPN3 VEGFA TBC1D5
DUS1L YIF1A ATP8A1 NAT2 NRIP1 ASNS LGALS8 CCP110 VPS4B NUPR1 EIF4EBP1 WDR70 ADAP1 WDR18 DNAJC9 TRIM2 NOP16 FGFR2 NR2C1 IPO4 MME ERCC5 THG1L ZNF394 KIFAP3
TPK1 GINS1 CDCA4 RFK BIK MT1X JHY RAB29 PPM1E SAP18 PINK1 ORC6 DIRAS2 DCAF6 RNF187 LDLRAD4 VPS41 GABARAPL2 MTUS1 RNASE4 EFHD1 TNIK BET1 RBM7 PRR3
PRPF3 TBC1D9 ENTR1 FRAT1 MALL MKRN1 CTSV SOCS1 CLPB PGM3 KANSL1L FABP5 TMEM59 PNRC2 RLN1 SLC7A5 SLC6A8 UBE2I WDR19 RWDD2A ARHGAP32 MYOF ZBTB10 CEP63 CPD
FHL1 LANCL1 TAGLN2 PBXIP1 CBLB OFD1 SLC25A28 TMEM131L TUBA4A ARID4A ELF3 IFITM3 FPGS ACAT2 SGMS1 DPM2 EFNA1 MTG1 QKI CYCS GLUL STON1 SLC52A1 PEA15 BTG1
CRIPT WDR1 VDR ARIH2 ERMAP MRPL12 CLN6 CCDC28A MLPH TBC1D19 B3GALT4 NRGN MBTPS1 PROS1 DPY19L4 TIMM44 SYF2 RRP15 ADAM2 PTGER4 WDR45 APAF1 FEZ1 SLC29A3 PCK2
AEN SPATA7 HSPH1 SNX1 ITGB5 IGBP1C IGSF3 DEPTOR APBB2 CAMK2B APEH DDIT3 EBP PIK3CA SLCO4A1 RAD54B PIGV PPT1 CYC1 WASHC3 SMG5 ZKSCAN4 SLC1A2 IGBP1 SLC2A10
CARS1 POT1 SH3BP5 RPS6KA4 EPHX2 NBAS ICMT MRPL28 ACLY PCYT2 OPTN HERC6 DVL3 AUH SLCO4C1 CTSL LOXL2 PLIN2 RFC5 VARS1 PCTP TNFRSF12A SENP3 ATXN3 GLRX2
FOS KIF3C BLNK NCOA4 IL6ST ULK2 VCPKMT PHGDH ACTN1 PHLDA2 TRIM8 PSD3 POF1B SOCS2 MMP10 PMPCB TUBA1C ITGB1BP1 EZH2 BCL2 CASK SREBF2 RRP7A PTGER3 NCOA2
RNF103 TOM1L1 MAP1B GAL ABCD4 TBC1D15 FGF13 OSBPL9 DYNC2H1 INSIG1 BEX4 GRN CYB561 SLC25A10 NAV2 PIK3C3 CMC2 MRPL58 WDHD1 FUBP1 BCL6 ACAT1 TIMP3 P2RY2 BNIP3L
LRIG1 SELENOP FAM114A1 OSBPL1A STUB1 JAK1 IRS2 NEK7 PSPH ACSS3 SRM WDR62 SUSD4 DBI THADA LARGE1 IL27RA PTPN13 YPEL5 EXOC1 CYP26B1 EHHADH NAT1 DDIT4 BTG3
FSCN1 MRM2 CTSC MYCLP1 MCCC1 RFC3 RAB40A PDSS1 DMP1 SIDT2 TMC6 ZNF277 DTYMK PRMT2 CRYZL1 ICE2 SMCO4 DHRS11 KIAA0513 NBR1 FAXDC2 FDPS GTF2IRD2 NUP205 FBXO5
SNRPA1 ASPH RAB40B RDH11 DTNA PKP3 KDM3A EFCAB11 COMMD9 NMI PCBP4 ARB2A TTC33 RPL39L
